Gene set: regulation of bone mineralization
Species: Homo sapiens
Database: Harmonizome dataset GO Biological Process Annotations 2025
Description: Any process that modulates the frequency, rate or extent of bone mineralization. (Gene Ontology, GO_0030500)
Link: http://amigo.geneontology.org/amigo/term/GO:0030500
Set type: biological process
Association: gene-biological process associations from curated gene annotations
Measurement: association by literature curation

Genes (60):
ACVR1, ACVR2A, ACVR2B, ADGRV1, AHSG, ALOX5, ANKH, ANO6, ATP2B1, ATRAID, BCOR, BMP2, BMP2K, BMP4, BMP6, BMP7, BMPR1A, BMPR1B, BMPR2, CCL3, CCR1, CYP27B1, DDR2, ECM1, ENPP1,
FBN2, FGF23, FZD9, GPM6B, GREM1, ISG15, KL, MEF2C, NBR1, NELL1, NOTUM, OSR1, OSR2, P2RX7, PKDCC, PPP3CA, PTK2B, PTN, PTRH2, RXRA, RXRB, S1PR1, SGMS2, SLC20A2, SLC8A1,
SRGN, STATH, TENT5A, TFAP2A, TMEM119, TRPM4, TWIST1, TXLNG, VDR, WNT4
